C21-steroid hormone metabolic process
Xenopus laevis, Gene Ontology annotations

The chemical reactions and pathways involving C21-steroid hormones, steroid compounds containing 21 carbons which function as hormones.

Identifier: GO:0008207
Synonyms: C21-steroid hormone metabolism
Parent terms: is a steroid metabolic process; is a hormone metabolic process
Child terms with annotated genes: C21-steroid hormone biosynthetic process (1)
Aspect: biological process
Evidence codes: IEA electronic annotation

Genes annotated directly (1):
- cyp11a1.S (cytochrome P450 family 11 subfamily A member 1 S homeolog): acts upstream of or within, IEA
